Organism: Homo sapiens
Source: miEAA, GO Annotations indirect mature

microRNAs (4):
hsa-miR-21-5p, hsa-miR-93-5p, hsa-miR-200c-3p, hsa-miR-451a

microRNA set: mesangial cell development (GO:0072143)
